Organism: Arabidopsis thaliana
Source: Plant Cistrome DAP-seq (O'Malley et al. 2016) (part 2 of 2)
Assay: DAP-seq on PCR-amplified, unmethylated leaf genomic DNA
Peaks: 11641
Target rule: peak summit from 1,000 bp upstream to 200 bp downstream of the gene start

Genes with a peak near their start, continued:
AT1G18940, SUT2, AT5G01570, NUDX25, AT1G30020, AT5G48657, AT5G48770, AT3G03570, OCT2, AMSH1, GSTU28, AT5G67411, AT5G42330, AT1G28950, AT2G18162, MPK17, AT1G08670, AT1G64840, AT2G32240, AT3G60180, AT1G54240, CEF, AT3G47100, AT1G16100, AT4G14370,
AT1G23510, AT1G23520, IPK1, AT5G45440, AT3G22690, AT3G09930, AT1G17910, AT5G53990, SWI3C, AT1G53633, AGP30, AT4G19900, ATCHX8, AT4G09780, AT2G41835, AT5G53910, AT3G16300, PRP4, TSD2, AT2G38304, AT1G15790, AT1G69730, AT1G68180, AT5G11220, AT4G09120,
J3, NIP3;1, AT2G33890, AT2G43590, AT1G68110, AT3G15548, GSR2, AT4G27657, YLS8, AT3G53080, UGT76C1, WRKY26, AT5G54860, AT1G47497, AT4G01270, AT5G54170, AT2G46150, ABCG42, AGL105, AT5G15880, PYRB, AT3G42550, 3BETAHSD/D1, AT4G23500, FEY,
PHT1;9, PBL1, AT1G72640, AT4G26880, AT5G28931, AT2G34000, OEP7, AT5G04830, PERK9, AT5G36925, DHAR3, AT4G33620, AT1G45229, AT2G21850, AT3G59800, AT5G44065, AT5G27010, AT5G28823, GSA1, AT3G60700, AT5G44470, AT3G61280, AT1G04540, DAN1, AT3G43432,
AT5G53110, AT1G02610, AT5G45660, AT3G09050, AT1G60900, CNGC14, RPA, AT2G46620, AT4G23460, AT1G28740, PHB3, AT5G52810, AT1G53163, AT5G51680, VAMP725, AT4G03370, ROPGEF12, AT5G16880, AT4G09360, HMGB4, RLP5, AT4G38480, AT4G09784, AT1G10190, AT2G42780,
TT2, DGK2, AT1G70209, AT2G40920, SNL6, LAC3, CBL7, AT1G64680, AT5G57010, AT4G02200, AZG2, MIR779, AT4G11790, AT3G43550, AT1G35625, DEG10, MYB16, AT5G41860, DUR3, AT4G27480, AT5G23510, CYP96A5, BGAL17, NIP6;1, CLV1,
AT3G45638, SPL12, LCR6, AT2G33585, PUP14, AT1G68070, CYP86A2, AT1G74750, AUL1, AT5G05310, LTP12, PP2-B5, bZIP2, TT8, AT5G66530, AT5G35510, AT4G36010, ATAUX2-11, AT1G18335, AT4G02250, AT3G24450, AT2G35540, AT5G65495, AT2G20110, NUDT9,
OSB3, ACLA-3, AT5G60390, GRP17, AT1G51890, ORP1A, AT1G72950, AT2G10340, AT5G18500, AT1G67670, AT4G31875, ERCC1, SUVR1, AT4G08460, AT3G17150, CYP705A8, AT1G08340, MKK4, AT2G34930, AT2G33390, AT1G08360, AT3G59052, GPAT9, AT5G24040, AT5G26180,
LSMT-L, AT2G13542, AT1G75710, AT2G23820, AT3G18790, CPC, EMB2744, AT4G34630, AT3G11825, AT5G25640, AT2G21480, AT5G51590, ATPQ, AT5G58720, AT2G15780, AT5G17970, MIR870, AT3G12900, NDT1, AT3G12040, AT1G11040, AT3G50695, AT1G75900, AT1G68650, AT5G56350,
AT3G25720, AT5G50130, AT5G19172, RLP36, AT2G45406, AT5G55560, AT4G00905, AT1G65907, AT3G29431, RPT2a, LOX6, CYP705A28, RIN13, AT3G59300, AT5G55040, AT1G56140, DOF4.7, AT1G12380, GMD1, AT1G05790, AT1G22570, AT3G43250, ABCI12, AT1G53660, AT5G22840,
MIR169f, PSRP3/1, AT3G45710, AT4G01380, JAZ1, AT3G46280, XSP1, SLY2, AT4G03260, AT2G44770, SYP73, AT3G61300, AT3G17460, CAX4, KT1, AT3G10020, AT1G55440, LCR38, AT1G13605, AT4G40011, FIM1, AT5G11620, APR3, AT1G70970, AT2G31990,
AT4G36500, AT3G14030, CLE14, AT5G44090, AT3G57750, IAA20, AT1G55928, AT5G42430, AT1G80510, AT5G44970, HXK3, CCR4, AT1G65850, AT4G36660, FAMT, AT5G43100, BME3, IRX14-L, AT5G52850, AT4G02540, AT5G42232, Tudor1, AT5G47730, AT2G41810, AT1G04420,
CDS1, AT4G19095, Fes1B, AT5G51730, AT5G62260, AT1G16270, AT3G49820, CER2, TAF11, AT1G35365, AT5G42950, AT1G65481, BBX30, AT1G75920, SK32, AT5G56770, ATRBP45C, AT5G38600, GONST4, AT4G28290, PP5.2, AT5G66590, AT1G75200, iqd2, AT1G54880,
AT2G32220, CRCK1, AT4G28150, AT1G71200, AT5G32450, AT4G22265, SLP1, AT1G16260, PSAD-2, AT4G22640, AT5G60530, ALB1, PP2-A7, AT3G02250, AT2G30560, AT5G25850, RGF7, AT5G49680, VPS26A, RAB8C, A/N-InvD, AT5G44380, AT5G10150, AT1G24330, AT1G26100,
AT3G03670, AT5G47940, LPAT4, LRL2, AT5G48320, AT1G69980, BIL4, PP2-A6, AT5G49170, AT5G46930, CCR2, AT1G65900, AT1G05220, CHIA, HB24, TRX2, AT2G04680, AT3G18460, AT1G25390, AT5G19300, AT3G46470, AAC2, RLP15, VPS37-1, AT4G12840,
AT1G23790, iPGAM2, PRL, AT1G77122, AT3G54530, AT5G08310, AT1G55535, AT5G64950, RKD4, MIR829, RGLG2, AT1G67325, CBL6, AT3G17780, HDA7, TPL, AT5G38270, AT2G36210, VAD1, AT5G63900, CYP76G1, AT1G20770, NF-YC7, TSPO, AT5G23900,
ERF2, AT4G28706, AT5G14160, GSTU5, AT3G29034, EXO70C2, AT1G52900, AT3G15518, AT5G44720, AT3G21940, AT1G74448, MPI7, AT5G61180, HAP6, AT5G54780, AT3G11395, AT3G12510, AT2G35810, AT1G51823, LOG5, PES2, AT5G41310, AT5G47740, AT1G54450, CCX4,
AT5G28660, PAB2, SIG2, AT1G27690, GLR2.5, AT3G46110, AT5G44265, NLA, AT2G30840, AT1G65690, AT1G12211, REM22, AT5G14710, ARI15, HRB1, PAM68, AT5G37450, CYP71B7, AT5G37980, AT5G65166, PP2-B2, AT1G34420, MYB12, INT2, AP3,
CW9, AT1G72110, AT4G16180, AT3G55677, AT1G07470, AT1G67930, LSM3A, AT3G25400, PSY1R, AT1G17450, AT1G51645, AT3G19610, AGC2-1, AT3G27090, AT2G30300, LAC17, AT1G22651, AT4G16355, ABA2, NCS1, AT1G77530, AT1G68140, CYCD2;1, RPM1, AT1G01660,
AT5G25422, AT3G60850, AT5G52530, LHT7, G3Pp3, AT3G57630, AT1G54700, VTE1, BGLU46, AT4G03230, AT4G28420, AT4G14819, CYP721A1, AT1G79870, PER64, AT1G23720, AT1G07728, AT3G43890, RTL1, DUT1, EDA36, AT1G27180, AT1G64910, AT5G15000, AT2G28960,
AT1G51820, AT5G17680, AT4G10930, AT1G62110, FLS2, SMC6A, AT1G20040, ECR1, AT1G55430, AT3G28193, U12, AT2G18010, AT1G07870, RABH1e, SNAP33, AT5G37860, PEN3, AT1G05920, AT5G05230, AT1G74780, CHR17, KCS21, AT1G77815, LCR59, AT3G12502,
AT2G46735, AT2G33690, AT3G57960, HB4, AT1G74290, MIR166e, AT1G33930, OCT6, WOX4, WAKL2, AT4G36105, AT1G21370, AT5G62610, WRKY27, VAP27-1, ABCG30, RBK2, RALFL30, AT5G59680, AT1G23610, AT5G66480, SCPL49, AT5G07360, AT3G09490, TTL4,
AT3G22430, AT1G65500, AT5G45840, NodGS, GER2, AT2G01023, AT1G68872, AT2G16270, IAA6, AT3G52060, PFD6, AT5G54062, AT5G10660, AT5G44910, FH19, CYP708A3, AT1G65870, AT5G39090, AT1G64385, AT3G50550, AT5G02370, MPK6, AT5G11250, AT2G35790, AT5G10504,
EMB3137, AT4G11930, AT1G21281, AT5G44660, AT3G60770, AT4G24310, AT5G43520, AT3G04545, sks15, AT1G69030, AT3G17850, AT3G51350, AT3G20270, AT1G69000, AT3G62200, CEN2, AT5G52800, GRP2B, AT2G35880, NIT3, AT1G71080, AT3G19663, LEA, AT1G63860, SLK1,
MGH3, AT4G09110, AT3G03160, I-2, AT5G07770, HINT4, RIN4, AT2G39530, AT3G49370, AT1G61470, AT3G28190, AT1G75163, ERF14, AT3G13560, KOR2, TRX-M4, LOH1, AT5G16800, AT4G16510, CAT8, AT3G63450, UGT85A2, AT1G60783, AT3G44060, AT2G26370,
AT4G01245, AT4G14805, AT5G02360, AT1G15530, AT1G27020, PH1, AT4G37700, AT2G15670, MYB102, CDPMEK, AT2G36255, AT3G47020, AT3G61790, PMH2, AT2G14835, AT2G39980, CNX5, AT1G71070, IGMT3, SUVH4, CYP705A13, EIF4B1, AT3G56390, emb2170, AT5G39581,
AT3G15130, TTN1, BBX32, AT1G51620, PRP40A, AT3G07580, AT3G45530, IPP2, KUP7, MAP1B, AT3G51540, AT2G29520, AT4G26480, AT3G50210, AT2G46494, AT5G10455, AT1G15670, AT5G53050, LIP1, AT5G15260, AT3G62120, CYP71B26, AT5G43230, AT1G74360, AT2G45434,
AT5G16210, AT5G40348, AT3G04890, AT3G15550, PDX2, AT4G22470, AT1G55690, AT5G51620, EDE1, STT3A, AT5G29054, AT2G25010, AT4G03298, AT5G28000, CYP71, PUM23, AT1G07840, ZIP2, PLP5, NFU1, AT5G64100, AT5G64120, AT5G43570, AT1G73200, AT5G59700,
AT4G17690, AT2G45360, AT5G40060, PP2-B6, AT1G15400, GTR1, AT5G37230, MIM, CLT1, AT4G38060, OTP86, HAC5, AT2G31345, AT3G61840, SPD1, CAD9, AT5G40595, CAF1b, URE, LURP1, AT1G49900, AT1G04480, AT4G25920, LCR43, ROPGEF5,
AT2G39518, GH9B16, AT2G45730, LCR60, OGG1, ARLA1C, AT1G72880, AT5G05010, AT3G05700, AT1G31220, AT2G21230, AT1G13000, AT5G06490, AT3G29580, AT5G23405, AT2G16592, AT1G63570, AT3G58610, AT1G28720, AT3G63380, AT1G28390, AT1G14820, IAR4, AT5G11080, GAD4,
AT3G61700, AT1G10990, PRD3, AT3G53220, ATL9, LBD26, FBS3, AT3G19120, CRK19, AT3G19010, AT5G27020, AT2G43760, AT4G27640, AT1G02420, VSP1, AT3G62580, AT2G33920, AT2G20830, AT3G19790, LOV1, AT1G15410, AT5G44306, AT1G26390, CYP96A15, AT4G13220,
AT1G30780, AT3G02315, AT2G22795, AT2G43720, TPPC, ERO1, AT1G07050, AMT1;3, AT2G39500, AT3G57480, AT3G28480, ATL15, AT3G16560, AT4G18670, AT5G05190, AT2G33930, TT12, AT3G61560, AT3G50180, G6PD4, CYP709B3, AT2G19010, AT3G44700, AT3G45310, SDG29,
AT3G48710, CFM2, AT1G01980, AT3G25510, AT3G09330, AT3G22845, AT5G16870, AT3G11420, AT1G57720, AT2G42980, AT2G39210, MYB1, AT5G06330, Cand6, AT3G27150, NUC-L2, AT4G27300, AT1G12760, AT3G47830, AT1G29980, AT1G78460, AT4G02650, CYP86A4, AT3G04854, AT1G13310,
AT3G27845, AT3G19690, AT4G19520, AT1G11210, HR3, ALD1, NOXY2, AT5G19221, AT1G72200, AT2G47200, AT4G27120, AT5G60615, PROPEP1, AT1G33230, AT5G11370, AT5G15845, AT4G16840, AT1G52460, AT5G10130, AT1G30630, AT1G19380, ABCG37, ANNAT3, AT5G61560, AT1G21928,
AT3G60200, AT1G61550, AT1G75210, AT5G67490, AT1G61270, AT5G64180, APG2, LCR37, SDHAF2, AT4G19006, AT1G61100, scpl26, AT1G13380, UREG, AT3G15534, AT4G05310, AT5G11880, SPDS3, AT3G48640, AT5G10310, AT1G02475, AT3G15240, AT5G25010, LPPepsilon1, UGT88A1,
AT1G03740, AT3G63070, AT1G58055, AT2G44430, NDL2, AT4G18250, scpl33, AT4G16800, AT5G55055, AT4G24070, SCPL15, DAF1, AT1G25570, AT4G18000, AT3G03000, AT2G17760, AT1G33830, AT5G60720, hemb2, AT1G58050, UCH3, AT3G07590, AT1G62270, AGD1, AT1G45015,
AT4G17998, AT3G14390, AT2G32600, AGP26, AT5G41071, AT1G55450, AT5G41540, AT4G13550, GER1, AT1G59740, AT2G47250, AT4G23610, WRKY50, AT1G62320, SD1-29, AT1G10180, AtVEX1, GRP14, AT2G33780, CHX18, AT5G07620, AT3G03560, GATA3, AT1G44030, LCR47,
PPX2, FKF1, AT4G01925, AT4G14385, AT1G50350, AT3G13310, MEB1, FMO GS-OX1, EDA39, AT1G60830, MIR407, AT1G73340, AT2G32520, AT1G44160, SYP42, PP2C5, TOP3A, AT3G08920, YDA, AT1G11050, AT1G53350, AT3G07690, AT1G28690, AT3G14470, RPS1,
AT4G00520, AT1G06790, AT3G27416, VGDH1, AT4G25670, AT5G25970, EXPB1, PSBW, GATA14, AT2G17680, AT4G14615, AT5G54850, AT3G55790, GH9B6, mtACP2, GAPA-2, AT4G33560, AT5G54370, EMB1290, AT3G11850, AT1G19860, AT5G39370, AT5G35560, AT4G10730, TRFL10,
LOG3, U2.2, HLL, PK1, ERF53, AT4G23520, GSTT2, AT5G18630, AT2G29210, WAVH2, TAS1B, AT5G10695, LECRKA4.1, AT3G45440, ARSK1, HAG2, RALFL18, AT2G28970, AT1G55460, LCR12, PDE334, AT1G17640, AT4G17660, YLS9, AT3G28450,
AT1G28375, UCC2, AT1G14550, AT1G74680, AT2G38550, AT2G15300, MIR399a, ARC3, AT4G33540, AT1G29740, DHAR1, AT2G33850, GL2, AT5G52965, CLE1, AT1G80520, S6K2, SERK5, AT5G55610, AT1G51370, AT4G21140, AT3G62080, RHL2, EP3, WRKY47,
MYB3R-3, AT2G39630, AT1G51320, AT3G62840, AT1G01471, EXO70F1, GPAT1, AT4G24090, ROF1, AT2G39540, XEG113, VMA10, AT3G48570, AT5G40855, AT4G08450, AT1G78830, CRK3, EMB2788, AT5G45240, CYP704A2, AT2G32415, AT5G06740, HLECRK, AT1G02620, MC2,
TAF2, AT3G20760, AT3G42180, MEE38, TTA1, AT5G61470, RLP44, ELF4-L4, AT1G27695, PEPR1, AT2G41178, PYL7, AT2G33435, AT3G04330, AT3G57620, VIK, IKU2, CYP96A13, OASA2, AT1G56300, AT5G61310, HEME1, CXE13, AT5G05330, AT1G07473,
CRK5, AT1G48490, AT2G37820, CYP705A6, AT3G29000, AT1G74220, AT1G17160, WOX14, AT2G20950, AT3G48205, AT3G58370, AT3G60090, ACO2, ASG7, AT1G22200, GSO1, SAP10, CYP82C4, MMD1, THH1, AT1G78530, ERO2, AT5G05300, AAO3, RHM1,
AT4G24265, UGT84A4, AT4G38350, AT2G37900, APM1, AT3G57020, AT3G58196, RKD3, RSH4, AT5G06190, CRK37, AT5G01980, AT1G13485, AT3G49410, AT5G40860, WRKY9, AT2G04170, CYP705A5, OPCL1, AT4G04315, UVH1, AT2G45290, AT1G21280, SCL1, NAS2,
AT5G60260, ISU1, DWF4, ACS, GUT2, AT3G33187, AT5G50890, AT2G30730, WRKY15, AT2G28200, LAG13, RPB5E, AT2G04046, STP1, AT4G26940, AT1G14686, GH9B5, AT5G14050, AT2G43690, IDD1, AMY3, AT5G39850, AT5G59990, AIG2L, AT4G16330,
AT1G07175, ANN5, AT5G46780, AT5G52140, AT4G24290, AT1G05660, AT4G34180, AT1G49390, ATHAL3B, CYP705A27, AT2G25220, AT3G59240, SIGA, AT5G58787, AT4G13500, AT3G09960, AT1G09935, ZAC, AT3G62510, AT2G37190, AT3G13770, TMM, OPT6, AT3G06220, AT1G33760,
AT5G54760, AT4G34360, AT1G23830, AT3G09030, AT1G05575, AT1G80450, AT5G10560, AT1G74370, MIR169e, AT1G08210, NRPD4, GB1, AT1G28800, WRKY7, AT1G22403, CYCB1;5, AT1G30757, AT3G46370, PSK1, TAF4B, AT2G06025, AT3G13030, AT3G23390, CRK26, AT2G19130,
AT3G01830, AT3G04300, AT1G47400, AT4G33820, EXO70H2, AT5G45060, PTAC13, AT1G06640, AT5G40100, ROPGEF4, AT3G09510, AT1G09040, AT5G42785, SPPL4, PIP5K3, AT5G58784, AT4G11393, AT3G09680, AT5G43211, AT1G16225, AT5G50840, AT1G78190, EMB3144, PEX19-1, AT5G25080,
MPK2, AAT1, AT4G36960, AT1G34570, AT5G46070, AT2G15830, WRKY33, AT1G55830, AT3G17490, AT1G14970, PP2-A12, CBSX4, AT5G39770, P4H5, AT5G51030, AT3G06880, AT4G36430, AT2G42020, LCR48, AT1G62250, AT5G66790, AT1G72860, AT4G23490, DIN10, AT1G64830,
ACT11, AT5G59170, MTHFR1, AT1G29540, AT3G20380, AT4G19460, HO4, AT2G44380, AT4G39230, AT5G53742, AT5G63340, AT3G50845, AT3G58200, AT5G11730, AT3G18580, PLC1, AT2G22942, AT1G80290, RLP9, AT1G17230, AT2G20320, MIR169l, AT5G26760, AT2G18420, ATG2,
AT1G05894, ZWI, WRKY35, AT3G62780, BRIZ1, AT5G16940, CER7, NPR3, AT4G22305, AAE5, PLDGAMMA3, AT1G76780, AT1G32720, SCRL9, PHT4;6, AT3G27120, AT5G45480, GSTF7, AT2G28990, AT1G67330, MOT1, AT2G34350, AGL97, AT1G72870, ENODL5,
AT2G14692, AT4G22840, AT3G55735, AT3G04600, AT5G17110, TCP4, AT1G13609, AT1G67820, AT3G19430, AT1G14230, AT3G53600, AT5G16110, AT5G52820, AT1G24240, ARF1, WRKY30, AT4G31930, ACX1, AT1G26200, ATCS, AT2G07020, SPHK2, AT3G58600, DAR6, AT2G23530,
AT1G13470, AT3G51330, ABCA6, AT1G17270, AT1G09370, AT5G41675, AT1G56460, AT2G45920, AT2G33640, HCF107, PUB12, ABCG19, PGR5-LIKE A, GSTT3, AT1G17600, AT2G48130, AT2G16595, AT3G46930, AT2G25250, AT1G14450, AT3G52120, UGT84B1, AT4G21450, AT2G43740, NAC070,
ZIGA4, OLI2, AT4G31280, PLL3, AT3G48440, AT2G29790, AT1G10590, AT1G07200, AT5G04730, AT1G59970, AT5G57500, AT2G27320, ANL2, AT3G54200, AT5G10040, AT1G74840, AT1G50060, CRL2, AT3G45990, AT3G48410, AT3G59570, CYT1, CAM9, NGA2, AT2G46915,
AT4G27850, AT4G08990, AT3G46760, AT1G13550, CYCB2;4, AT3G30390, AT1G72125, HSFA8, AT4G34880, AT1G45236, NYE1, AT5G27490, ADSS, AT1G19210, MAP65-2, AT4G29260, BET9, CRCK3, SmD3, SAC3B, RK1, MIR780, AT3G04180, AT2G02960, PAP9,
ATPMEPCRC, AT5G16070, AT3G10200, PPC4, GSTU10, AT4G03443, CRK29, AT5G41740, AT2G25410, AT4G37180, AT3G57460, AT5G24070, FH4, DRD1, YUC9, EPF1, AT4G26770, AT3G49200, AT1G06330, APL1, AT5G45760, AGL57, BBX8, MIR395f, AT1G29160,
AT1G61420, AT5G67630, PPI2, AT2G40400, WRKY8, LCV3, PROT2, SEC14, AT3G24570, AT5G54720, AT1G50180, PDIL1-2, AT3G43940, AT4G39900, AT1G29530, AT1G33610, AT4G26055, MYB2, ADR1-L1, AT1G78780, CLE13, AT1G66450, AT3G58770, AT5G40090, TCP14,
AT5G46260, SEF, DIN2, AT5G60280, TCP20, AT4G15975, AT2G34170, AT5G65220, AT3G24068, AT2G44090, AT5G61990, AT1G30540, GL22, AT1G44020, TRX5, EIF3G1, RAB7A, AT1G59960, UCP3, EDS1, AT3G61750, CNBT1, AT1G14260, PIRL6, AT5G57760,
AT1G03560, HAP8, AT5G66860, AT3G47050, BPS3, AT4G36150, AT5G25920, FUS3, RABA1b, TAP46, AT1G52710, AT4G16650, AT5G40050, XGD1, AT2G32350, AT2G03250, AT3G59695, AT4G28160, AT2G37680, CHX16, HAC4, AT3G19370, AT3G62988, AT1G20875, ROPGEF1,
AT3G21351, AT1G61480, BFT, NPL41, AT3G20260, SLP2, AT4G36120, AT2G44400, AT1G55152, AT4G23895, AT5G10530, PRN, AT1G24420, AT2G30740, AT3G52105, AT4G33080, AT1G54355, AT2G07180, AT2G44580, AT5G03495, AT5G20890, AT5G59330, SS2, AT2G45620, AT1G03260,
AT2G43780, RRP41L, AT5G40080, AT2G09795, LYK4, AT3G56750, AT3G29785, SK13, DLAH, AT5G12340, AT1G34320, RNR1, AT2G22426, AT4G29990, NPR1, AT3G20530, AT1G34750, AT4G17280, LBD35, AT5G55960, AT1G61353, AT5G65490, AT5G55131, AT5G05040, AT1G28860,
AT4G18900, AT2G43600, OFP16, SOBIR1, AT3G29010, AT4G11655, AT2G02060, AT3G13610, AT5G16170, AT4G20430, AT1G25460, TUBG1, AT5G28320, PDE149, AT4G37030, BCA6, AGD13, NUDX1, AT4G11390, AT5G55440, AT3G47800, AT5G45670, AT4G01890, AT4G25390, AT5G44990,
AT1G48220, AT1G55700, AT1G14180, AT2G19060, AT5G40690, AT3G07195, GPCR, AT4G33060, AT1G55270, AT4G35985, AT1G22810, AGP27, PHT4;3, AT5G38610, AT2G40995, AT2G17990, AT5G12300, AT3G55840, CCOAMT, CRK6, emb2739, AT5G45490, AT1G26773, DREB2C, ATMND1,
AT3G46990, AT1G10050, AT2G24735, RDH2, AT1G49450, AT1G61400, ADR1, AT2G39640, GAUT6, AT4G35720, AT5G38210, UKL2, AT3G23320, AT5G10880, AT1G23710, ETFQO, AT3G51450, AT5G26050, AT5G57535, AT2G33900, AT5G14030, AT1G68470, TPP, AT5G13940, RANBP1,
AT1G28840, AT1G09645, CRK23, SULTR1;1, MYB41, AT4G33590, HAE, AT5G40510, AT3G21340, AT3G28550, AT4G37100, PRA1.G2, AT1G63740, AT2G30710, AT1G57620, OWL1, AGL81, AT2G40990, AT1G73875, GLR1.1, AT1G15885, LOG4, MEE16, AT1G77270, AT1G26470,
AT5G57720, AT5G12120, AT4G21240, AT3G12650, AT4G13540, HIK, PDE312, APT1, AT2G18690, AT3G56830, AT2G47820, AT1G51805, AT3G53235, HDR, AT1G36970, AT5G47980, AT5G28830, EPC1, AT4G20150, AT1G66910, CYP705A12, AT5G57400, CKX4, MYB98, AT3G52070,
SQD1, AT5G03430, AT4G31650, AT2G42770, AT4G03360, AT3G21338, LCR82, AT1G45244, AT3G45690, AT5G22560, HVA22C, CSD2, PTAC18, AT5G48175, WRKY29, ADS2, AT1G52780, AT5G15265, AT2G47630, CSLD3, UPS3, AT4G26288, CER4, CLE18, AT5G51160,
AT5G07330, NAC101, AT3G56410, AT1G53625, AT5G39990, AT1G15870, PCB2, AT2G43371, PEP7, AT2G22370, VCL1, LCR29, SYN4, PDK, AT4G08850, AT5G65990, AT4G33290, EMB2785, AT1G32020, AT1G35210, AT1G22270, AT1G76070, AT2G38823, AT5G56369, UXS6,
AT1G70420, AT5G06540, AT2G29220, AT5G43175, AT2G28450, AT3G44400, AT4G07940, AT4G38820, AT5G63200, FRU, AT3G04732, AT3G55050, AT1G65483, PIP5K9, AT3G52710, AT5G01970, AT5G19390, AT3G06630, AT4G24300, AT3G47543, AT2G40010, AT1G56180, OFP4, AT2G35680, mtHsc70-1,
AT1G14225, HDA3, AT1G30860, AGO4, AT1G35340, AT2G33847, AT2G33350, AT4G01883, AT4G35733, AT3G46920, MLO14, VAMP711, MIR167a, AT2G23120, AT1G30910, AT3G02650, AT1G28870, CPI1, ARR6, ENP, AT2G34810, AT3G51057, ALPHA DOX2, AT2G25520, AT4G34300,
AtHB23, ECA2, AT4G15070, AT2G15555, AT1G27330, AT5G48780, AT5G54620, AT3G50860, ADF2, AT1G53366, AT3G54520, AT1G26640, AT5G45510, AT4G18450, PGSIP4, LAP6, AT4G25660, AT1G69050, AT1G73655, AT2G44390, TBL10, AT1G61460, AT1G45231, AT5G43040, AT1G06590,
AT1G67310, AT1G14390, AT3G57790, VPS45, PAP6, AT3G49830, AT3G54780, CARB, PRA1.A3, SYP121, AAP8, AT4G16500, AT2G16870, AT4G23720, AT4G19220, AT4G19925, AT1G55980, AT2G40020, AT5G51380, AT3G55410, AT1G52000, AT4G20100, AT3G22030, AT3G03280, AT2G28940,
AT1G13480, KCS7, AT3G60790, TBL30, AT1G21520, IQD18, AT1G04500, AT2G13623, AT5G35930, AT1G49870, NAC016, AT1G28710, PLA2-ALPHA, PA200, AT3G18450, AT4G32140, AT3G05165, AT5G46950, AT5G47950, MYB4, ZAR1, AT3G10590, UBC33, AT5G23970, LAC8,
AT1G70990, ZIP8, AMSH3, AT1G75230, PR4, SAUR21, AT3G44280, AT5G49760, AT1G65490, FUT4, AT3G50900, AGP11, AT5G41100, AT5G15980, AT1G29730, AT4G23970, AT3G32896, CHX20, AT4G21580, FDM1, NUDT5, AT4G11860, AT5G45780, AT1G19410, AT2G01790,
IRE1A, AT2G43630, AT5G07950, AT5G47860, AT2G39960, SP1L3, AT4G33760, AT1G71060, AT1G11540, AT5G51830, ZAT11, AT2G03810, AT2G25950, AT4G07820, ERS, scpl29, MEA, AT3G54070, CYP705A33, NSF, ORP3C, AT5G46871, AT5G36930, AT5G13980, AT5G16470,
AT4G20840, AT5G22890, AT1G77260, AT5G41300, scpl16, AT2G33630, SHI, TUA4, AT1G05085, AT5G16375, NAC044, AT4G14490, AT1G28930, AT1G04470, AT4G11940, AT3G63360, CYCD3;3, AT5G10340, HMGB3, CBP60G, AT1G57906, SAPX, AT5G24316, MIR390a, AT2G46535,
AT4G11521, MIR157c, LACS3, NGA1, AT5G05060, NUDT20, CLE6, AT1G61370, AT5G08690, NIP5;1, AT5G20860, AT4G00955, AT5G48690, AT1G61750, CIPK21, AT2G35380, IAA30, JAZ12, QWRF9, PHT1;3, TPR15, emb2746, AT3G24070, AT2G22650, nPAP,
AT1G71691, AT4G15053, AT5G48200

Regulon: WRKY65 binding targets
Family: WRKY
Product: WRKY DNA-binding protein 65
GEO sample: GSM1925729
